Organism: Homo sapiens
Source: Harmonizome dataset Pathway Commons Protein-Protein Interactions
Set type: interacting protein
Association: protein-protein associations from low-throughput or high-throughput protein-protein interaction data
Measurement: association by data aggregation

Genes (1994):
BASP1, CYB5B, GTF3C6, ILF2, PPP2CA, PFKL, PHB1, COPS8, MCM5, SCAMP2, BNIP1, ANKFY1, SNX7, OSBPL10, HNRNPR, SNRPD1, PLOD3, CNN2, PDLIM5, FAM162A, SCP2, SLC25A19, COPG2, CUL4A, MAD2L1,
SCYL1, PDZD8, TTC39B, BET1, ARFGEF1, WRNIP1, MTX1, PLEKHA7, NAAA, DHCR7, RAB11A, LSG1, TXLNG, HEATR1, RBX1, KRT14, FDFT1, RNF115, MOB1B, HSP90AA1, KRT6C, GIGYF1, PRKAR2A, SIPA1, POLDIP2,
S100A8, MAPK8, CDC42BPB, CALU, NCOA7, KIDINS220, PDIA3, U2AF1, SERPINB4, GABARAPL2, RPL6, GCDH, EIF5A2, PLS1, HLA-DQA1, NUDT1, GOT1, CERS1, SCFD1, HSPA6, DYNC1LI2, PDAP1, EPHB2, QARS, STEAP3,
RHOB, USO1, CCT2, PDCD4, HK1, UGDH, MDN1, TUBB4B, ELOB, RAB2B, TPR, INPP4B, PFKFB2, STAM, ATF2, VPS36, MTOR, AFDN, FLG2, CYCS, UCHL3, GSTP1, PRRC2C, NRAS, RAN,
SYNGR2, SERPINB13, ERGIC1, ARF4, RAB5C, GBF1, MVP, EPN1, VTA1, TBCD, TMED2, COPS7B, TNPO2, ANPEP, MCM3, CTPS1, TPD52, ARF5, CUL2, FAF2, CARM1, COPS2, STIP1, SERPINB6, SRP72,
CANX, ARL8B, FKBP1A, LGALS1, EIF3H, CDIPT, LRCH4, PSMB3, SEC22B, CPT2, SGK3, RAB4B, RTRAF, VCL, HNRNPH2, LASP1, PIK3R4, CDC42EP1, THOC2, HNRNPH3, VIM, TIMM44, RAB5A, RPS8, NEDD1,
SH3GL2, KRT77, CACYBP, DNAJC10, GLRX3, EXOC1, HLA-DPB1, RPS15, ARCN1, HLA-DRB1, PLEKHF2, YWHAE, PPP2R5E, DHX15, FEN1, AURKB, NUP214, SLC2A1, HSPA4, MCAM, TAP2, ATIC, ITGB5, PRDX3, S100A2,
ATP5F1A, SUCLA2, ABCF1, RPL19, PITPNM1, S100A10, ARHGAP8, CYB5R3, SLC30A9, GNPAT, CLPTM1, RPL22, SNRPF, TTI1, RIF1, SEC23B, MED24, MED26, TAOK1, COMMD5, MAPK13, COPS4, COX5A, HSPA8, STAT5B,
TEX10, ASAH1, PPID, RPL27A, GTF3C5, KRT18, MAPKAPK2, GARS1, GOLIM4, BCKDHA, RPS25, TUBB1, AP3M1, APPL2, TXNDC5, LSM2, DTD1, LMNA, NIPSNAP1, VPS26A, PTP4A1, PRDX1, SRSF5, NDUFA13, RPS10,
SF3B3, RAB1B, RBBP6, ATP6V1D, EIF3B, CCT6A, GABARAP, FERMT3, UBE2O, TOM1, PPM1A, U2AF2, PTRH2, PPP5C, ARHGAP17, ARHGEF7, RDH13, MACF1, CYP2C8, RACK1, RPS19, RPL7, RABL3, UBQLN2, RINT1,
RAD23B, LAMP2, PPM1B, SORBS1, EIF2B1, TUBA4A, SLC25A18, MCC, SSRP1, PTTG1IP, CYP51A1, NF2, CFL1, TOR1AIP1, ZNG1F, ITGA4, SEPTIN7, GDI1, PDCD6, PRMT5, PACSIN2, SLC25A10, RCC2, SUPT5H, UBE2N,
TRIM25, EEF1A2, SDCBP, STAMBPL1, XRCC6, COPS3, ACTA2, OPA1, VAPB, HCFC1, PITPNA, HSD17B10, SMAD4, RPL15, SLC3A2, TNS2, EEF1B2, FANCD2, RRAS, JAK1, CBS, CDC42BPG, DGAT2L7P, ANXA2, MTHFD1,
SUB1, SLC7A5, SH3KBP1, CBR3, SKP1, TKT, TTC19, RAB18, TNFAIP8, YIF1A, EXOC5, CPSF6, EEF1G, RTCB, KIF11, ATP5PD, NBR1, MATR3, MLF2, SNX8, EGFR, CSTB, TIMM10, OSGEP, HLA-DPA1,
LYPLAL1, HNF4A, RAB3GAP2, RPTN, PTPN1, DIMT1, PLAA, STK39, ARL8A, RPL18, KARS1, CLTA, GRB2, MAPK14, HSP90B1, TUBB, AP3S1, MTA1, ATP2A3, ARF6, SRSF9, RPS7, USP9X, SF1, G3BP1,
TENM3, MTDH, DCTN2, ACADVL, PFN1, PCTP, SEC24C, ATP5MG, IQGAP3, MYH11, PPP1CB, PLIN3, RDX, HSPD1, BIN1, MYO1F, RIMS1, ATG3, HSPA1L, GNB3, STT3B, BABAM2, TBC1D9B, ANXA6, CD63,
NDUFA9, CPLX1, G6PD, PKLR, PDIA6, PLA2G4A, STRN3, HNRNPUL1, ECH1, ZWILCH, S100A16, TRADD, SCFD2, RPL29, SLK, AIMP1, VAMP8, FAM91A1, KRT4, RPL13, DNAJC11, PIKFYVE, CNPY3, PDCD10, AIDA,
RPL21, TUBB3, B3GNT1, CPNE1, RSF1, TIAL1, EZR, LRRC57, ITGA6, SSR3, MTA2, TAGLN2, NDUFAF3, USP8, EIF3K, RHBDD2, H2AC4, MLLT11, SNRPB, PCK2, SACM1L, HLA-DQB2, POLR2C, TRAPPC5, TIMM23,
RPS28, ELAVL1, PLEKHA2, RCC1, KIF2A, ARHGEF10L, HSPE1, DAD1, RCN2, COG6, CDK5, IKBKE, FGD3, NUP205, TM9SF2, CLASP2, DNAJA4, CAPZA1, RALA, GOLGA2, ERRFI1, BLOC1S2, SMC4, WASHC2A, KLC2,
ANXA4, SET, PPP2R2B, NSMAF, RABAC1, SRP14, ATP1A1, FASN, TTLL12, TOP1, SNAPIN, TRAFD1, HYOU1, RPL12, HIGD1A, YKT6, RHOC, HNRNPM, TTC9C, GADD45GIP1, CASP10, RPS17, NDUFS2, MYL4, MYO1C,
EHD4, LRPPRC, PPP2R1B, NSF, NCLN, KIF1A, ABO, PDS5B, USH1C, ATP5PB, SART3, HAX1, ERP29, VPS45, CUL3, GRIPAP1, EPB41L1, IPO4, HSP90AB1, ITGA2, UBE2M, HPRT1, EPS8, PFN2, SDF4,
H2BC12L, MARCKS, YTHDF2, PRKCI, RPS11, IST1, PSMC5, GABARAPL1, UQCRC2, COPS7A, PSMC6, SSB, EIF2B4, PRPH, OLA1, TP53I3, TOMM34, HIP1R, IDH1, UHRF1, SLC25A6, ATP13A2, STX4, KLHDC2, ARL5A,
CLIC5, GATAD2A, CCT7, RPL31, NHERF1, DOCK6, SLC25A5, TUFM, MYH10, KEAP1, VPS52, RAP1B, STK38, IARS1, STBD1, AP1B1, TM9SF1, ACSS2, CASK, BAZ1A, RB1, KRT6A, DYNLRB1, BAIAP2, PHLDA3,
UBA1, NDUFV2, UBQLN1, PARK7, ACTC1, ATP6V1A, CAPZA2, PPP6C, USE1, UQCRC1, BUB3, MYO6, CASP3, VPS25, CES2, SMC3, DHRS7, RPL17, MAP2K3, SNX5, ESYT2, PDHB, IGHM, ANXA5, SNX3,
TK1, P4HB, EXOC8, MYO1E, SNX27, PHB2, ATP1B3, RBM14, MAPRE1, DYNC1H1, MROH1, ZFYVE28, RPL23A, CISD2, YWHAH, ATR, TNRC6B, RPS16, VPS28, EIF3M, NIF3L1, TPX2, RPS13, ETFA, PLXNB2,
C11ORF48, CD9, PSMD3, C1QBP, YAE1, KRT10, SFXN1, STXBP3, TSG101, VAMP7, MAGED1, CHP1, SNX6, WDR1, GSTO1, SF3A3, LMAN1, NF1, NME1, OSBPL3, CDK19, PDCD6IP, STX3, COPB1, VPS16,
TALDO1, CALM1, LGMN, CYFIP1, ACACA, RDH11, EPS8L2, TMED1, RPL28, EXOC4, RPL36, SRRT, NAGLU, NDUFA2, STRN, UBA52, ACTBL2, RPS6KA5, TUBB2A, VAPA, BZW1, PSMB5, COG3, CD81, CTNND1,
KRAS, PTK2, VDAC1, TP53BP2, PRKCA, VPS33A, HNRNPK, RAB39A, CAP1, MCM6, USP39, SPC25, FERMT1, COPA, HNRNPU, PABPN1, RAE1, LMAN2, FUS, DNAJA1, HNRNPA1, CLCC1, SNX17, ACOT8, TUBA1B,
PI4KA, PPP1R7, NCBP1, RPA1, XPO5, IGF2BP3, NME2, SAR1A, PRKAG1, PPT1, DCPH1, CSE1L, CAMK2G, HMGB1, CALML5, EED, NCKAP1, SEC24B, CIP2A, ROCK1, LIMS1, VPS33B, RPL30, DNM1L, GMPS,
RAC1, HNRNPF, SNX2, CLTC, GTPBP4, HOOK1, WDR77, ARAF, EXOC2, SRSF7, GNAS, EIF4A1, SWAP70, CUX1, BCAP31, ACTN1, XPOT, RPS18, TJP1, SNU13, NAPA, XPO7, SCAMP1, PDCD5, FLNB,
EWSR1, SH3BP1, ATAD3B, SLC25A13, TUBA1C, PSMD2, PRDX6, TOMM70, GTF2I, SSR1, AARS1, BROX, LPCAT1, SSBP1, MOSPD2, NTPCR, TGM1, DNM2, SLC2A3, QKI, HLA-DRA, EIF2D, ANP32A, MED4, HLA-A,
COBLL1, MED16, KIF5A, RAP2C, IGF2R, NPM1, PLEC, DDB1, HLA-DRB5, SNX15, RILP, ERBIN, RPL26, SMAD2, RPS27, SLC25A21, HSPG2, BZW2, ATG5, WASF2, ITPK1, PSEN1, TNPO1, TFRC, ITGB1,
NUP155, VPS4A, MOV10, MAPK3, HLA-C, CPSF7, ENO1, LANCL1, NDUFS7, ASPSCR1, STX12, CDK11A, LZTR1, RPL24, MED25, RRAS2, KCNN4, ACAA1, UBC, ASPH, FSCN1, TSC1, ATP6V0C, PCBD1, MRPS6,
SEPTIN9, IDH2, TXN, PLEK2, COLGALT1, FLII, IRF9, PPP1CA, SPTAN1, PPP2R2A, KHDRBS1, RAB22A, KRT17, PTGFRN, RAPGEF4, PHLDA2, DDX6, S100A11, GBA1, HSPA5, ARHGAP1, EIF5A, TBC1D1, ATP5F1D, CLNS1A,
SYNE1, DLAT, HADHB, LAMP1, RPL10A, AP2A2, KRT8, AP2B1, RO60, TXLNA, CSTF1, WASHC5, CAPG, ZMPSTE24, ANXA11, SAR1B, NOMO3, DNAAF5, GPN1, NHP2, RPL35, STON2, CDC5L, RASL11A, PIP,
RPS4X, PSAP, PDIA4, CLTB, TARS2, GAPVD1, AKR1C1, GOLGA7, HACD3, SLC1A5, NAA15, AP3D1, FAR1, HSD17B4, RABEP1, CCDC124, H1-5, SLC25A12, NEK6, RFC3, MAGED2, SNRNP70, VCP, LRP10, MARK2,
PSMD6, U2SURP, MDH2, ACTR1A, DNAJB1, NACA, COASY, PPP1R9B, TEC, CCDC22, STOM, EIF4G2, TELO2, PSMA7, SLC25A22, ACSL3, IPCEF1, TIMM13, COG5, KPNB1, WASHC2C, CDC23, SND1, DNAJC7, RPS6KA3,
COXFA4, BSG, NUP88, NLRX1, GPAT4, ARRB1, MYH14, RBM12, FCSK, CLN6, KRT7, HSPB1, DYNLL1, ATG4B, AKT1S1, HNRNPDL, MED23, POLR2B, PDS5A, MYO1A, PIP4K2C, NAPG, DDX3X, OAT, TMEM161A,
IFIH1, GFAP, PGAM5, VPS35, RAB5B, MED13, FERMT2, KRT76, ERGIC2, SNAP23, SYNGR1, STAG1, CLTCL1, PRKDC, CLN5, SNRPA, PIK3C2B, LARS1, FLNA, AHNAK, PUF60, PITPNB, AIFM1, RHOG, RAB14,
IMMT, YES1, GLS, LTN1, ECPAS, TIMM9, RPA3, NAT10, RABL2A, MINPP1, DNMBP, GTF3C1, RPS6KA4, DDX5, AXIN1, GNAI1, APEX1, SCO2, RIC8A, RPL27, SLC7A1, F7, PSMC3, HUWE1, SSR4,
DST, ALDH1B1, TAP1, AP1G1, ATG9A, AP3B1, CAVIN1, GALE, COPB2, FTSJ3, PPP2R2D, ALDH9A1, PSMG2, PTOV1, MAP4, LCP1, KRT13, YBX3, XRN2, WNK1, FIS1, SIGMAR1, FARSB, TRIM28, RPRD1B,
IPO5, RFT1, SERPINB3, ATP5F1B, C11orf58, PLEKHA5, EPB41, TBC1D15, NEU1, ALDOA, NAP1L4, MICOS13, CKAP5, TPM3, TPM1, BLOC1S6, MPG, CCDC85C, HEBP2, MED14, ITGA5, DOCK1, EXOSC9, TM9SF4, SRP68,
MAPKAPK3, ESYT1, NUP93, ATP2B4, SCARB2, PRDX4, DCTN1, SYK, NOP58, SAMHD1, EXOC7, HSPA4L, RAC2, EPPK1, MRPS28, NIBAN2, GIGYF2, NUDT21, APMAP, CADPS2, PA2G4, ACAD9, AKT1, WBP2, GPI,
MTHFD2, YME1L1, MDM2, YBX1, SARS1, SPTLC1, RPL14, AP2M1, DYNC1LI1, KHSRP, SLC37A4, CLPX, OTUB1, SIN3A, ITGB4, CCDC47, OSBP, DDX18, STAT2, RBMXL2, GRPEL1, EHD1, KIF20B, RPL23, RMND1,
VASP, H2BC11, ARHGEF1, DSTN, GDPD1, C18orf32, HMGB2, YWHAB, ACLY, KRT75, SHB, DNAJB11, HECTD1, TIA1, SNX12, TMPO, TUBA3C, BAG2, HNRNPL, TFG, KRT3, SFPQ, CDC42, PSMC2, MED17,
DHX30, RPS2, CAPZB, H2AZ2, CAPRIN1, SUPT16H, GID8, TUBB4A, LRRFIP1, RAB4A, STAT3, PTGES2, CSNK1D, NUDC, COPG1, SRSF2, AKAP8L, RAB33B, VRK1, ATP5PF, PLA2G4B, GNAI2, WDFY3, POF1B, TLN2,
HAUS3, ARHGEF26, DLD, PGRMC1, EFTUD2, PKP1, NDUFS3, RPS24, EIF4G3, MRPS23, TRRAP, DES, SMC2, MED9, TKFC, BPNT1, ACADM, CDK4, RANBP17, COX6C, MX1, EIF3F, CELF2, ZNFX1, GOSR2,
IRS4, RAB17, CIRBP, ARL2, SYNE2, BCAP29, RSL1D1, UCHL5, RPN2, MED29, MRPL13, ZFYVE1, WDFY1, PTPN6, NSMCE3, AGR2, PSMB1, SV2A, SLC2A14, HLA-DRB4, GART, SNRNP200, PYGB, C3, PRAF2,
TNK1, DSG1, SLC25A33, CTNNA1, PGM2, EEF1A1, CDH1, CLCN7, ERO1A, PRPF19, RABGGTB, NADSYN1, RBBP4, ARPC3, SEC61B, MYO1D, CORO1C, GNA11, KRT5, SETD3, CHM, PIN1, XRCC5, RAB6A, AUP1,
HAUS1, CCT5, MYL12B, GLYR1, COX4I1, CSNK2A2, SFT2D3, ARHGDIB, HADHA, RUVBL2, STX5, MYBBP1A, KBTBD6, TCP1, DGKK, ITGAV, CCNC, AGL, ARHGEF2, PRKAB1, SRSF1, GRTP1, CTSA, ACTN4, PPP2R5C,
BMP2K, RNH1, CCT4, DDOST, CSNK1A1, CS, STXBP2, TMEM205, ANKRD11, WASHC3, ALDOC, CNOT1, ARHGAP35, KYNU, TARS1, FN1, SNRPD3, TTC1, HLA-DRB3, HNRNPC, UBE2S, RAB3GAP1, ACSF2, PTK2B, DIAPH1,
VPS29, PAICS, SLC2A4, ANXA9, UBXN1, VPS51, GNE, LIN7C, IMPDH2, GOLT1B, ATP5MF, TRIM24, TRAF6, CEPT1, SNPH, LMBR1, TRAPPC3, OXSR1, STARD5, IGHG2, ANAPC10, ARAP1, IRAK1, CHMP4B, DSC2,
PCYOX1, RPSA, TUBB2B, PRPF39, RAB23, RPL4, NKIRAS2, GLMN, CHMP1A, CDK2, DHRS7B, KRT24, PYCR2, DYNC1I2, GTF3C3, TUBB6, RAB20, RPL13A, STAT6, ACSL1, STAT1, LMO7, SNX13, EIF5B, CTNNB1,
BCCIP, AHCY, BAX, M6PR, CCT8, RAB15, PABPC1, ILKAP, UFL1, OSBPL11, PRPF38B, COMT, HSD17B12, CYP4Z2P, RBM39, COX17, RPS26, HDHD5, PSMG1, POLR2A, CHD4, MAPK1, RPN1, TBC1D17, COG4,
MYL6B, RARS1, SEL1L, TAF15, CLIC1, MED12, ABHD12, CLIC2, SCCPDH, PSMA6, RAB8A, ADRM1, PPIB, CST4, GPA33, ANK2, ELMO1, GOSR1, MAT2A, VDAC3, SPTLC2, SMAP2, ANXA1, RPS14, TPM4,
SEPTIN10, ERGIC3, FH, CHMP6, PRKCD, PRDX2, APOBEC3B, VSNL1, CAND1, OSBPL8, IQGAP2, NAP1L1, ENO2, NPEPPS, STX18, TBC1D2B, ABI1, PTPN9, SHMT2, USP7, PUS1, ANXA3, SLC39A7, ABR, TECR,
SCAMP3, IQGAP1, POLR2H, TMEM109, ERLIN1, TGFBRAP1, NDUFAF4, LGALS4, SPAG5, RUFY1, RPLP0, EPS8L3, MYL6, WASL, CSTA, LETM1, GYS1, FNTA, FCHO2, MYL12A, GCN1, GPC6, TMEM160, GLUD2, LSM12,
PLOD1, EML4, ACAP2, DTYMK, STOML2, RAD23A, LGALS3BP, NUP210, KANK2, IPO8, AMPD1, HNRNPAB, TMX1, ADD1, ZW10, LRRC59, PELP1, BAZ1B, SEPTIN11, SNRPE, ACOT11, SFN, ATP6V0D1, UBE3C, RAB1A,
HIP1, EPCAM, GSTK1, FIG4, HSPA7, MON2, GET4, RHOA, TUBGCP2, EEF2, DTNBP1, RANBP1, FRMPD3, GBE1, DGKQ, RACGAP1, CDK1, RIN1, AGO2, SNRPD2, ATP5MK, VIPAS39, RAB10, ECSIT, PSMD13,
ARL15, CSNK2A1, NXF1, VPS37B, SF3B1, VTN, PSMB2, AGO1, GOLPH3, COG1, FLOT2, HSPA9, NSDHL, RBBP7, SMC1A, AGK, CSK, CHD3, DNAJB12, JUP, SEPTIN14, LETM2, MAP2K2, SNAP29, ARHGAP18,
ANXA7, EFHD2, PRPF4, CIB1, UNC93B1, SHD, SNX1, MUC13, SERPINB2, GLUD1, CCND1, HSPBP1, ALDH3A2, MAIP1, PPIA, KRT6B, COPS5, BLOC1S4, HSPH1, SDHA, MED15, SLC16A1, RPL5, DDX20, EEF1D,
ZYX, GNB1, SPECC1L, BAG6, NUCLEOLIN, ATP5F1C, EPHA2, CLPP, PGAM1, FANCI, WDR45B, ZFPL1, ATP6V1G1, SYNJ2BP, EIF2S1, CENPV, ARL1, PRRC1, RPL8, VPS11, TRIM21, HLA-DQB1, SQOR, TRA2A, SLC25A11,
NRBP1, MYOF, VAV2, ARFRP1, PMF1, FLNC, LAGE3, KYAT3, DDX39B, IGKV1-5, RPS3, AIMP2, FNBP1L, GTPBP1, MAPK7, FNTB, SRI, CDC73, MAP1S, AP2A1, MIF, EIF5, KRT1, MYO7B, SNX14,
RPS5, PPIF, DDX21, XPO4, VPS18, AKR7A2, KDELR2, ASNS, MRPS34, HGS, PIK3R1, SYNCRIP, RAB11B, SLC25A4, FOXK2, PGRMC2, PABPC4, CLDN3, DSP, SRPRB, MGME1, RALB, DRG1, PELO, MBD3,
SNF8, SCRIB, RAB25, VTI1A, PNKD, COPZ1, DUT, TPT1, CHEK1, RTN4, ALG1, KPNA2, RPA2, SLC25A1, SNRPG, RUVBL1, RANBP9, UBE2C, SEC31A, VPS39, APOBEC3C, RBM34, PPP2CB, ATP6V1E1, DCTN6,
TIMMDC1, SDF2L1, CBX3, PTER, RCBTB1, IGF2BP1, HM13, DUSP3, AP1S1, PCBP1, UNC45A, HNRNPA3, CPNE3, SRP54, GET3, FOXK1, BLOC1S5, TFAM, EPB41L5, ATP6V1H, H4C6, RANGAP1, GTF3C4, HBA2, EIF2S3,
MARCKSL1, TPI1, MAPK8IP3, MED27, DHX9, RAB35, HTT, PWP1, TRIP13, TJP2, RPLP1, UBE2L3, ULK3, DNAJA2, RAB9A, CTTN, IDI1, MAP2K4, PRMT1, RPS20, RPL10L, SARNP, GAPDH, ERLIN2, SNTB2,
KLC4, HNRNPH1, SLC25A3, HLA-DQA2, MVB12A, PGAM2, STARD10, ACSL4, SNX9, GALC, CORO1B, VAMP3, PCBP2, GANAB, H2BC21, PARP1, TMED10, TMED9, LDHA, H2BC13, EIF1B, SERPINB1, LEMD3, FAU, IFRD1,
GSN, RHOT1, PRPF8, YWHAG, LAMTOR3, CYC1, ATP6V1C1, RIGI, STUB1, NDUFA5, GNB2, CCT3, PSMC1, RSU1, URGCP, RAP1GDS1, ARF1, MED20, NOMO1, CALR, ILK, LYAR, PLEKHA1, NDUFA8, MPP1,
STAT5A, CDC42SE2, BLOC1S1, SEC61G, ABAT, PLCB3, PLCD3, CDCP1, TUBA1A, EPDR1, IGF2BP2, NUMA1, CEP43, CHMP1B, NIPSNAP2, STARD7, PPP6R3, CD44, VAT1, DDX1, DOP1B, RPS9, ADAM10, GAA, PAFAH1B2,
HSPA1B, STX16, ATM, CAD, WLS, DIDO1, LAP3, KRT2, DOK1, SEC24A, SDHB, KIF4A, TF, RABL6, TP53, PLEKHG3, RAI14, GSK3B, PDXK, SMG1, IWS1, PRPS2, KLC1, VDAC2, MED8,
GAR1, RAB2A, NCAPG, TAOK3, TACSTD2, CTSD, PSMA2, ILF3, EIF2B2, FUBP1, RHEB, RAB43, LPCAT2, PICK1, CHCHD3, WDR6, RPL7A, USP15, TOMM22, MARS1, SH3GLB1, PPP4R3A, KRT16, TBC1D4, RAP2B,
CHMP5, SEPTIN2, NARS1, CAB39, IFIT5, MMS19, DCD, RAB21, WDR11, PGK1, EPHX1, DAGLB, WASHC4, PRKCB, ATXN10, KIFC1, COMMD3, RPL11, LGALS3, NCSTN, ATP6V1C2, ATAD3A, PHGDH, CD46, GM2A,
MOGS, HMGA1, HNRNPA2B1, PRKAA1, LDHB, MAP7, NEDD4, CCDC50, PFKP, SPTBN1, TLN1, LGALS7B, PLS3, PKN2, PSMD11, GDI2, KRT31, PHACTR4, PICALM, RHOT2, MSN, RPS3A, SFT2D2, HDAC1, TNPO3,
ELMO3, HNRNPD, GOPC, ITGA3, ATXN2L, CRKL, DDX17, DPM1, PRDX5, WASH2P, EIF2B5, PTBP1, CHMP2A, SCAMP4, ACOX1, BRIX1, YWHAQ, PCNA, DCTN4, SEPTIN8, BAG3, DAZAP1, FAM186B, VAC14, CHCHD6,
COPE, ARAP3, SRSF3, CNDP2, ST13P4, AGPS, ARFGEF2, SELENBP1, DDX47, LGR5, SNRPC, ACOT13, SERBP1, YTHDC2, S100A9, RHOF, EPRS1, XPO1, FGD4, CAT, GPRC5A, ZWINT, PPP2R1A, MCM2, CXCR2,
SGTA, ACTG1, LRBA, ATP5PO, RPS6, EIF4H, AFG3L2, FNIP1, EPS15, HLA-B, RAB19, MRTO4, TIMM50, ACTR3, TGM2, DARS1, AHSG, PKM, ERBB3, PLEKHH1, FKBP8, COPS6, NME2P1, ANAPC7, FLCN,
KRTCAP2, DCTN3, SMCHD1, EIF3I, EMD, RAB13, ARPC4, EMG1, MED13L, HOOK2, PTGES3, YWHAZ, ERP44, ACO2, CSNK2B, SH3GLB2, ALDH2, H1-10, EPB41L2, AP1M2, EIF2B3, ALB, MYH9, RAP1A, STT3A,
EXOC3, ATG7, VPS4B, VHL, IPO7, KNTC1, ACTB, STX17, GNAQ, SH2D3A, RTN3, H1-2, NECAP2, QPCT, FLOT1, TRAPPC4, NUP50, SEC61A1, LYN, GNAI3, SQSTM1, SNX4, POLR1C, RPL3, ANP32B,
RPS23, RPS6KA1, RPLP2, EXPH5, TRAP1, DAB2, ALYREF, CLINT1, STX7, ELOC, RAB12, PSMA5, GRWD1, APOL2, ST13, NEK9, ARL6IP1, ATP2A2, DHX29, SERPINH1, PRXL2A, KRT82, HSP90AA2P, ATP6V1B2, GYG1,
KRT19, KIF5B, TMEM33, DOCK5, EXOC6, CLPB, PPL, H2AC1, GOLPH3L, RANBP6, MYO1B, REPS1, PFKM, DCTN5, MYDGF, KRT9, TBC1D10B, SEC23A, RALY

Gene set: RAB7A
RAB7A, member RAS oncogene family. RAB family members are small, RAS-related GTP-binding proteins that are important regulators of vesicular transport. Each RAB protein targets multiple proteins that act in exocytic / endocytic pathways. This gene encodes a RAB family member that regulates vesicle traffic in the late endosomes and also from late endosomes to lysosomes. This encoded protein is also involved in the cellular vacuolation of the VacA cytotoxin of Helicobacter pylori. Mutations at highly conserved amino acid residues in this gene have caused some forms of Charcot-Marie-Tooth (CMT) type 2 neuropathies. [provided by RefSeq, Jul 2008] (NCBI Entrez Gene Database, 7879)
Link: http://www.ncbi.nlm.nih.gov/gene/7879
